Stem cell, Brain, Diffuse intrinsic pontine glioma
Homo sapiens, CellMarker 2.0

Cell Ontology: CL:0000034
Papers: Combined Therapy of AXL and HDAC Inhibition Reverses Mesenchymal Transition in Diffuse Intrinsic Pontine Glioma. Clinical cancer research : an official journal of the American Association for 2020 (PMID 32165429) | Combined treatment with CBP and BET inhibitors reverses inadvertent activation of detrimental super enhancer programs in DIPG cells. Cell death & disease 2020 (PMID 32826850)
Tissue: Brain
Condition: Diffuse intrinsic pontine glioma

Marker genes (3):
- Nestin: experiment (PMID 32826850)
- POU5F1 (POU class 5 homeobox 1): reported as OCT4; experiment (PMID 32826850)
- SOX2 (SRY-box transcription factor 2): experiment (PMID 32826850)
